Organism: Homo sapiens
Source: Harmonizome dataset Reactome Pathways 2024
Set type: pathway
Association: protein-pathway associations from curated pathways
Measurement: association by literature curation

Genes (116):
CASC3 DCP1A EIF4A3 EIF4G1 ETF1 FAU GSPT1 GSPT2 MAGOH MAGOHB NCBP1 NCBP2 PABPC1 PNRC2 PPP2CA PPP2R1A PPP2R2A RBM8A RNPS1 RPL10 RPL10A RPL10L RPL11 RPL12 RPL13
RPL13A RPL14 RPL15 RPL17 RPL18 RPL18A RPL19 RPL21 RPL22 RPL22L1 RPL23 RPL23A RPL24 RPL26 RPL26L1 RPL27 RPL27A RPL28 RPL29 RPL3 RPL30 RPL31 RPL32 RPL34 RPL35
RPL35A RPL36 RPL36A RPL36AL RPL37 RPL37A RPL38 RPL39 RPL39L RPL3L RPL4 RPL41 RPL5 RPL6 RPL7 RPL7A RPL8 RPL9 RPLP0 RPLP1 RPLP2 RPS10 RPS11 RPS12 RPS13
RPS14 RPS15 RPS15A RPS16 RPS17 RPS18 RPS19 RPS2 RPS20 RPS21 RPS23 RPS24 RPS25 RPS26 RPS27 RPS27A RPS27L RPS28 RPS29 RPS3 RPS3A RPS4X RPS4Y1 RPS4Y2 RPS5
RPS6 RPS7 RPS8 RPS9 RPSA SMG1 SMG5 SMG6 SMG7 SMG8 SMG9 UBA52 UPF1 UPF2 UPF3A UPF3B

Gene set: Nonsense-Mediated Decay (NMD)
Link: https://reactome.org/PathwayBrowser/#/R-HSA-927802
